resistance to chemicals: decreased (quinacrine)
Saccharomyces cerevisiae S288C, Saccharomyces Genome Database phenotype annotations

Parent terms: is a resistance to chemicals: decreased

Genes whose perturbation gives this phenotype (6):
- LSG1 (ribosome biogenesis GTPase LSG1): null, heterozygous diploid, systematic mutation set PMID:24360837
- SLM6 (Slm6p): null, heterozygous diploid, systematic mutation set PMID:24360837
- REI1 (Rei1p): null, heterozygous diploid, systematic mutation set PMID:24360837
- BRE5 (Bre5p): null, homozygous diploid, systematic mutation set PMID:24360837
- SNQ2 (ATP-binding cassette transporter SNQ2): null, heterozygous diploid, systematic mutation set PMID:24360837; null, homozygous diploid, systematic mutation set PMID:24360837
- NMD3 (ribosome-binding protein NMD3): null, heterozygous diploid, systematic mutation set PMID:24360837
